Organism: Homo sapiens
Source: DSigDB
Evidence: kinase inhibitor profiling, Kinome Scan panel

Targets (30):
- CDK14 (cyclin dependent kinase 14): Kd 16.0 nM
- CDKL5 (cyclin dependent kinase like 5): Kd 2.6 nM
- DYRK1A (dual specificity tyrosine phosphorylation regulated kinase 1A): Kd 120.0 nM
- CDK4 (cyclin dependent kinase 4): Kd 12.0 nM; Kd 20.0 nM
- CDK11B (cyclin dependent kinase 11B): Kd 8.4 nM
- CLK1 (CDC like kinase 1): Kd 990.0 nM
- CDK11A (cyclin dependent kinase 11A): Kd 5.2 nM
- CDK2 (cyclin dependent kinase 2): Kd 30.0 nM
- DYRK1B (dual specificity tyrosine phosphorylation regulated kinase 1B): Kd 290.0 nM
- MAPK7 (mitogen-activated protein kinase 7): Kd 42.0 nM
- TAOK3 (TAO kinase 3): Kd 57.0 nM
- TAOK2 (TAO kinase 2): Kd 50.0 nM
- CDK9 (cyclin dependent kinase 9): Kd 5.8 nM
- CDK13 (cyclin dependent kinase 13): Kd 3.2 nM
- MAK (male germ cell associated kinase): Kd 97.0 nM
- CDK17 (cyclin dependent kinase 17): Kd 0.95 nM
- CASK (calcium/calmodulin dependent serine protein kinase): Kd 24.0 nM
- CILK1 (ciliogenesis associated kinase 1): Kd 8.3 nM
- GSK3A (glycogen synthase kinase 3 alpha): Kd 23.0 nM
- CDKL2 (cyclin dependent kinase like 2): Kd 1000.0 nM
- CDK7 (cyclin dependent kinase 7): Kd 2.8 nM
- CDK3 (cyclin dependent kinase 3): Kd 60.0 nM
- TAOK1 (TAO kinase 1): Kd 130.0 nM
- MAPK15 (mitogen-activated protein kinase 15): Kd 120.0 nM
- CDK18 (cyclin dependent kinase 18): Kd 14.0 nM
- CDK16 (cyclin dependent kinase 16): Kd 1.1 nM
- CDK5 (cyclin dependent kinase 5): Kd 700.0 nM
- CDK15 (cyclin dependent kinase 15): Kd 62.0 nM
- CLK3 (CDC like kinase 3): Kd 370.0 nM
- GSK3B (glycogen synthase kinase 3 beta): Kd 11.0 nM

Compound: AT-7519
